Organism: Candidozyma auris
Source: Gene Ontology annotations
Aspect: biological process
Evidence codes: IEA electronic annotation

Genes annotated directly (1):
- CJI97_002991: acts upstream of or within, IEA

GO term: protein deacetylation
The removal of an acetyl group from a protein amino acid. An acetyl group is CH3CO-, derived from acetic [ethanoic] acid.
Identifier: GO:0006476
Synonyms: protein amino acid deacetylation
Parent terms: is a protein deacylation
